Organism: Rattus norvegicus
Source: Gene Ontology annotations
Aspect: cellular component
Evidence codes: ISO sequence orthology

Genes annotated directly (1):
- Reln: part of, ISO

GO term: reelin complex
An extracellular complex that binds lipoprotein receptors VLDLR and APOER2, cadherin-related neuronal receptors (CNRs) or alpha3beta1 integrin and induces various downstream, reelin-dependent, phosphorylation cascades. It ultimately affects polarization, differentiation, neuronal migration and layer formation in the embryonic brain and neuron growth, maturation, and synaptic activity in the postnatal and adult brain.
Identifier: GO:0110157
Parent terms: is a extracellular protein-containing complex
